Organism: Homo sapiens
Source: Enrichr library Orphanet Augmented 2021
Set type: genes associated with a disease
Resource: http://www.orphadata.org/

Genes (101):
- ABCA8 (ATP binding cassette subfamily A member 8)
- ABCG5 (ATP binding cassette subfamily G member 5)
- ACADL (acyl-CoA dehydrogenase long chain)
- ACADSB (acyl-CoA dehydrogenase short/branched chain)
- ACOT12 (acyl-CoA thioesterase 12)
- ACSM2B (acyl-CoA synthetase medium chain family member 2B)
- ACSM5 (acyl-CoA synthetase medium chain family member 5)
- ACSM5P1 (acyl-CoA synthetase medium chain family member 5 pseudogene 1)
- ADH1A (alcohol dehydrogenase 1A (class I), alpha polypeptide)
- ADH1B (alcohol dehydrogenase 1B (class I), beta polypeptide)
- ADH6 (alcohol dehydrogenase 6 (class V))
- AFM (afamin)
- AGT (angiotensinogen)
- AGTR1 (angiotensin II receptor type 1)
- AGXT (alanine--glyoxylate aminotransferase)
- AGXT2 (alanine--glyoxylate aminotransferase 2)
- AIG1 (androgen induced 1)
- ALB (albumin)
- ALDH1L1 (aldehyde dehydrogenase 1 family member L1)
- ALDH6A1 (aldehyde dehydrogenase 6 family member A1)
- ANGPTL3 (angiopoietin like 3)
- ANGPTL8 (angiopoietin like 8)
- APCS (amyloid P component, serum)
- APOA5 (apolipoprotein A5)
- APOH (apolipoprotein H)
- BHMT (betaine--homocysteine S-methyltransferase)
- BHMT2 (betaine--homocysteine S-methyltransferase 2)
- C1S (complement C1s)
- C3P1 (complement 3 precursor pseudogene)
- C6 (complement C6)
- C8A (complement C8 alpha chain)
- C8B (complement C8 beta chain)
- C9 (complement C9)
- CCND2P1 (cyclin D2 pseudogene 1)
- CFHR1 (complement factor H related 1)
- CFHR2 (complement factor H related 2)
- CFHR5 (complement factor H related 5)
- CFI (complement factor I)
- CPB2 (carboxypeptidase B2)
- CRP (C-reactive protein)
- CYP2A6 (cytochrome P450 family 2 subfamily A member 6)
- CYP2A7 (cytochrome P450 family 2 subfamily A member 7)
- CYP2E1 (cytochrome P450 family 2 subfamily E member 1)
- CYP3A7 (cytochrome P450 family 3 subfamily A member 7)
- CYP4A11 (cytochrome P450 family 4 subfamily A member 11)
- CYP4A22 (cytochrome P450 family 4 subfamily A member 22)
- CYP8B1 (cytochrome P450 family 8 subfamily B member 1)
- DAO (D-amino acid oxidase)
- DIO1 (iodothyronine deiodinase 1)
- DMGDH (dimethylglycine dehydrogenase)
- DPYS (dihydropyrimidinase)
- ECM2 (extracellular matrix protein 2)
- F10 (coagulation factor X)
- F11 (coagulation factor XI)
- F13B (coagulation factor XIII B chain)
- F9 (coagulation factor IX)
- FETUB (fetuin B)
- FMO3 (flavin containing dimethylaniline monoxygenase 3)
- GC (GC vitamin D binding protein)
- GHR (growth hormone receptor)
- HABP2 (hyaluronan binding protein 2)
- HAO1 (hydroxyacid oxidase 1)
- HAO2 (hydroxyacid oxidase 2)
- HLF (HLF transcription factor, PAR bZIP family member)
- HOGA1 (4-hydroxy-2-oxoglutarate aldolase 1)
- HPR (haptoglobin-related protein)
- HPX (hemopexin)
- KNG1 (kininogen 1)
- LBP (lipopolysaccharide binding protein)
- LPA (lipoprotein(a))
- MASP1 (MBL associated serine protease 1)
- MBL2 (mannose binding lectin 2)
- NAT8 (N-acetyltransferase 8 (putative))
- PAH (phenylalanine hydroxylase)
- PLG (plasminogen)
- PON1 (paraoxonase 1)
- PRODH2 (proline dehydrogenase 2)
- RBP4 (retinol binding protein 4)
- RGN (regucalcin)
- SAA4 (serum amyloid A4, constitutive)
- SERPINA4 (serpin family A member 4)
- SERPINA7 (serpin family A member 7)
- SERPINC1 (serpin family C member 1)
- SLC17A1 (solute carrier family 17 member 1)
- SLC17A2 (solute carrier family 17 member 2)
- SLC22A10 (solute carrier family 22 member 10 (gene/pseudogene))
- SLC22A7 (solute carrier family 22 member 7)
- SLC28A1 (solute carrier family 28 member 1)
- SLC2A2 (solute carrier family 2 member 2)
- SLC38A3 (solute carrier family 38 member 3)
- SLC38A4 (solute carrier family 38 member 4)
- SMLR1 (small leucine rich protein 1)
- SRD5A2 (steroid 5 alpha-reductase 2)
- TAT (tyrosine aminotransferase)
- TF (transferrin)
- THRSP (thyroid hormone responsive)
- TPPP2 (tubulin polymerization promoting protein family member 2)
- UGT1A9 (UDP glucuronosyltransferase family 1 member A9)
- UGT2B10 (UDP glucuronosyltransferase family 2 member B10)
- UGT2B27P (UDP glucuronosyltransferase family 2 member B27, pseudogene)
- UGT2B4 (UDP glucuronosyltransferase family 2 member B4)

Gene list: Dimethylglycine dehydrogenase deficiency ORPHA:243343
